adult olfactory receptor neuron Or67d
Drosophila melanogaster, FlyBase phenotype annotations (phenotypic class, or the anatomical structure affected)

Adult olfactory receptor neuron (ORN) that expresses Or67d (Benton et al., 2025). It also expresses fruitless (Yu et al., 2010) and sNPF (Carlsson et al., 2010). Its dendrite transduces signals from antennal trichoid sensillum at1 (Couto et al., 2005; Grabe et al., 2016). It responds to the male pheromone cis-vaccenyl acetate (cVA) (van der Goes et al., 2007). Its axon innervates antennal lobe glomerulus DA1, bilaterally, fasciculating with the antennal lobe commissure (Kaur et al., 2019). It develops from an Nba precursor (Benton et al., 2025). There are approximately 60-65 of these cells on each side (Grabe et al., 2016; Benton et al., 2025).

Identifier: FBbt:00067031
Synonyms: adult ORN Or67d; odorant receptor neuron OR67d; ORN (Or67d); ORN at1; ORN at1A; ORN_DA1
Parent terms: is a fruitless expressing neuron; is a sNPF neuron; is a antennal olfactory receptor neuron of trichoid sensillum; is a bilateral antennal lobe receptor neuron; is a adult neurosecretory neuron; is a adult peptidergic neuron; is a adult pheromone-sensing neuron

Genes whose perturbation gives this phenotype (7):
- rn (rotund): rn<KI.EGFP> (female limited) PMID:26497147; rn<tot> PMID:26497147
- Snmp1 (Sensory neuron membrane protein 1): Snmp1<Z0429> PMID:31492805
- Or83c (Odorant receptor 83c): Or83c<MB11142> PMID:31492805
- Ance-3 (Ance-3): Ance-3<2> PMID:37283550; Ance-3<3> PMID:37283550; Ance-3<KO> PMID:37283550
- psidin (phagocyte signaling impaired): psidin<55D4> (somatic clone) PMID:23152593
- ham (hamlet): ham<1> (somatic clone) PMID:22197833
- lush (lush): lush<1> PMID:23637570
